# cell body

Organism: Mus musculus
Source: Gene Ontology annotations
Aspect: cellular component
Further genes annotated only to more specific terms: 793
Evidence codes: IDA direct assay; IEA electronic annotation; IMP mutant phenotype; ISO sequence orthology; ISS sequence or structural similarity

The portion of a cell bearing surface projections such as axons, dendrites, cilia, or flagella that includes the nucleus, but excludes all cell projections.

Genes annotated directly (81):
- Fabp7 (fatty acid binding protein 7, brain): located in, IDA (part of retinal ganglion cell; part of optic chiasma) PMID:12971893
- Usp33 (ubiquitin specific peptidase 33): located in, IDA (part of commissural neuron; part of future spinal cord) PMID:19684588
- Park7 (Parkinson disease (autosomal recessive, early onset) 7): located in, IDA (part of cerebral cortex neuron) PMID:24947010
- Dpysl3 (dihydropyrimidinase-like 3): located in, ISS; ISO; IEA
- Dtnbp1 (dystrobrevin binding protein 1): is active in, IDA PMID:16760431
- Cct2 (chaperonin containing TCP1 subunit 2): located in, IDA (part of sperm) PMID:21880732
- Rpl28 (ribosomal protein L28): located in, IEA; ISO
- Hspa1b (heat shock protein family A (Hsp70) member 1B): located in, IDA (part of sperm) PMID:21880732
- Cct7 (chaperonin containing TCP1 subunit 7): located in, IDA (part of sperm) PMID:21880732
- Septin7 (septin 7): located in, IDA (part of cerebral cortex neuron) PMID:24113571
- Copa (coatomer protein complex subunit alpha): located in, ISO (part of retinal ganglion cell) PMID:21300694
- Bloc1s6 (biogenesis of lysosomal organelles complex-1, subunit 6, pallidin): is active in, IDA PMID:23750231
- Slc1a2 (solute carrier family 1 (glial high affinity glutamate transporter), member 2): located in, IDA (part of brain gray matter; part of astrocyte) PMID:25716834; ISO
- Acot7 (acyl-CoA thioesterase 7): located in, IDA (part of neuron) PMID:11834298
- App (amyloid beta precursor protein): colocalizes with, ISO
- Dynlt1b (dynein light chain Tctex-type 1B): located in, IDA (part of hippocampal neuron) PMID:17491591
- Slc12a2 (solute carrier family 12, member 2): located in, IDA (part of astrocyte of the cerebral cortex; part of cerebral cortex) PMID:11940530
- Cct3 (chaperonin containing TCP1 subunit 3): located in, IDA (part of sperm) PMID:21880732
- Cxadr (coxsackie virus and adenovirus receptor): located in, IDA (part of hippocampal neuron) PMID:10814828
- Acta2 (actin alpha 2, smooth muscle, aorta): located in, ISS (part of mesenchymal stem cell)
- Fmr1 (fragile X messenger ribonucleoprotein 1): located in, ISO (part of cerebellum Purkinje cell layer) PMID:17881655
- Hspa1l (heat shock protein 1-like): located in, IDA (part of sperm) PMID:21880732
- Wdr47 (WD repeat domain 47): located in, IDA (part of neuron) PMID:22523538
- Bmpr2 (bone morphogenetic protein receptor type 2): is active in, IDA PMID:17634368
- Tcp1 (t-complex protein 1): located in, IDA (part of sperm) PMID:21880732
- Rnf112 (ring finger protein 112): located in, IDA PMID:26951452
- Evx1 (even-skipped homeobox 1): located in, IDA (part of spinal cord interneuron) PMID:11239430
- Scn11a (sodium channel, voltage-gated, type XI, alpha): is active in, IDA PMID:31534133
- Naxe (NAD(P)HX epimerase): located in, IDA (part of sperm) PMID:18202122
- Gnb3 (guanine nucleotide binding protein (G protein), beta 3): located in, IDA PMID:22895717; IDA PMID:25416620; ISO; IEA
- Nf2 (neurofibromin 2): located in, IDA PMID:25433207
- Zp3r (zona pellucida 3 receptor): located in, IDA (part of sperm) PMID:21880732
- Acta1 (actin alpha 1, skeletal muscle): located in, ISS (part of mesenchymal stem cell)
- Il6st (interleukin 6 signal transducer): located in, IDA (part of Bergmann glial cell) PMID:10989258
- Pacrg (PARK2 co-regulated): located in, IDA (part of ependymal cell) PMID:19463890
- Gnaq (guanine nucleotide binding protein, alpha q polypeptide): located in, IDA PMID:11685543
- Steep1 (STING1 ER exit protein 1): located in, IDA PMID:29374277
- Stk39 (serine/threonine kinase 39): is active in, IDA PMID:31736353
- Cx3cl1 (C-X3-C motif chemokine ligand 1): located in, IDA (part of nucleus accumbens) PMID:12815711
- Cct5 (chaperonin containing TCP1 subunit 5): located in, IDA (part of sperm) PMID:21880732
- Gria1 (glutamate receptor, ionotropic, AMPA1 (alpha 1)): located in, IDA PMID:23936366
- Syn1 (synapsin I): is active in, IDA PMID:17634368
- Gnai2 (G protein subunit alpha i2): located in, IDA PMID:11685543
- Cct6a (chaperonin containing TCP1 subunit 6A): located in, IDA (part of sperm) PMID:21880732
- Gng3 (guanine nucleotide binding protein (G protein), gamma 3): located in, IDA PMID:11685543
- Rdh5 (retinol dehydrogenase 5): located in, IEA
- Kcnc2 (potassium voltage gated channel, Shaw-related subfamily, member 2): located in, IDA PMID:15317859
- Kcnj10 (potassium inwardly-rectifying channel, subfamily J, member 10): located in, IDA (part of brain gray matter; part of astrocyte) PMID:25716834
- Zpbp2 (zona pellucida binding protein 2): located in, IDA (part of sperm) PMID:21880732
- Wnk4 (WNK lysine deficient protein kinase 4): is active in, IMP PMID:31736353
- Cd3e (CD3 antigen, epsilon polypeptide): located in, IDA (part of Purkinje cell; part of cerebellar cortex) PMID:17502348
- Zpbp (zona pellucida binding protein): located in, IDA (part of sperm) PMID:21880732
- Tmem132e (transmembrane protein 132E): located in, IDA (part of cochlear outer hair cell; part of cochlear inner hair cell; part of tunnel of Corti) PMID:25331638
- Syndig1 (synapse differentiation inducing 1): located in, ISS; ISO; IEA
- Plxnd1 (plexin D1): located in, IDA (part of hypothalamic gonadotropin-releasing hormone neuron; part of medial preoptic region) PMID:25985275
- Gabra5 (gamma-aminobutyric acid type A receptor subunit alpha 5): located in, IDA PMID:9682826
- Gnaz (guanine nucleotide binding protein, alpha z subunit): located in, IDA PMID:11685543
- Calb1 (calbindin 1): located in, IDA (part of Purkinje cell) PMID:10973246
- Pip4k2a (phosphatidylinositol-5-phosphate 4-kinase, type II, alpha): is active in, IDA PMID:16760431
- Cyth2 (cytohesin 2): is active in, IDA PMID:30151872
- Gsk3b (glycogen synthase kinase 3 beta): located in, IDA (part of neuron) PMID:23015435
- Fyn (Fyn proto-oncogene, Src family tyrosine kinase): located in, IDA (part of oligodendrocyte) PMID:11826099
- Gfap (glial fibrillary acidic protein): located in, IDA (part of astrocyte) PMID:20578039; IDA PMID:24035762; IDA (part of astrocyte) PMID:8793730
- Tubb5 (tubulin, beta 5 class I): located in, IEA; ISO
- Actg2 (actin, gamma 2, smooth muscle, enteric): located in, ISS (part of mesenchymal stem cell)
- Actc1 (actin, alpha, cardiac muscle 1): located in, ISS (part of mesenchymal stem cell)
- Hdac6 (histone deacetylase 6): located in, IDA (part of cerebral cortex neuron) PMID:24113571
- Cct8 (chaperonin containing TCP1 subunit 8): located in, IDA (part of sperm) PMID:21880732
- Cct4 (chaperonin containing TCP1 subunit 4): located in, IDA (part of sperm) PMID:21880732
- Gng13 (guanine nucleotide binding protein (G protein), gamma 13): located in, IDA PMID:22895717; IDA PMID:25416620
- Rack1 (receptor for activated C kinase 1): located in, IDA (part of cerebral cortex neuron) PMID:24947010
- Gnao1 (guanine nucleotide binding protein, alpha O): located in, IDA PMID:11685543; IDA PMID:22895717; IDA PMID:25416620
- Rit2 (Ras-like without CAAX 2): located in, IDA (part of retinal ganglion cell; part of ganglionic layer of retina; part of inner nuclear layer of retina) PMID:23805044
- Trpv2 (transient receptor potential cation channel, subfamily V, member 2): located in, IDA PMID:20357111
- Glul (glutamate-ammonia ligase): located in, IDA (part of Mueller cell) PMID:23386608
- Mapt (microtubule-associated protein tau): located in, IDA (part of oligodendrocyte) PMID:11826099; ISO
- Map2 (microtubule-associated protein 2): is active in, IDA PMID:17634368 | located in, IDA (part of neuron; part of hippocampus) PMID:12074840; IDA PMID:15255972
- Braf (B-Raf proto-oncogene, serine/threonine kinase): located in, IDA PMID:16980614
- Fcgr2b (Fc receptor, IgG, low affinity IIb): located in, IDA (part of Purkinje cell; part of cerebellar cortex) PMID:17502348
- Pink1 (PTEN induced putative kinase 1): located in, IEA; ISO
- Mapk8ip1 (mitogen-activated protein kinase 8 interacting protein 1): located in, IDA (part of Purkinje cell; part of cerebellar cortex) PMID:10712642

Genes annotated directly: located in, ISO (38):
- Ptpn13 (protein tyrosine phosphatase, non-receptor type 13)
- Stau1 (staufen double-stranded RNA binding protein 1)
- Cd200 (CD200 molecule)
- Gsto1 (glutathione S-transferase omega 1)
- Syt11 (synaptotagmin XI)
- Csf1r (colony stimulating factor 1 receptor)
- Gnb5 (guanine nucleotide binding protein (G protein), beta 5)
- Slc18a2 (solute carrier family 18 (vesicular monoamine), member 2)
- Ezr (ezrin)
- Mmp3 (matrix metallopeptidase 3)
- Comt (catechol-O-methyltransferase)
- Alk (anaplastic lymphoma kinase)
- Gabarap (gamma-aminobutyric acid receptor associated protein)
- Gnb2 (guanine nucleotide binding protein (G protein), beta 2)
- Vim (vimentin)
- Insr (insulin receptor)
- Atp6ap2 (ATPase, H+ transporting, lysosomal accessory protein 2)
- Kcnn3 (potassium intermediate/small conductance calcium-activated channel, subfamily N, member 3)
- Tlr2 (toll-like receptor 2)
- Ndel1 (nudE neurodevelopment protein 1 like 1)
- Cd40lg (CD40 ligand)
- P2rx4 (purinergic receptor P2X, ligand-gated ion channel 4)
- Cacna1g (calcium channel, voltage-dependent, T type, alpha 1G subunit)
- Gabarapl1 (GABA type A receptor associated protein like 1)
- Rbp1 (retinol binding protein 1, cellular)
- Gnb1 (guanine nucleotide binding protein (G protein), beta 1)
- Enpp1 (ectonucleotide pyrophosphatase/phosphodiesterase 1)
- Gjb2 (gap junction protein, beta 2)
- Slit2 (slit guidance ligand 2)
- Entpd2 (ectonucleoside triphosphate diphosphohydrolase 2)
- Daxx (Fas death domain-associated protein)
- Gnb4 (guanine nucleotide binding protein (G protein), beta 4)
- Rps6 (ribosomal protein S6)
- Opn1sw (opsin 1 (cone pigments), short-wave-sensitive (color blindness, tritan))
- Cacybp (calcyclin binding protein)
- Casp8 (caspase 8)
- Podxl (podocalyxin-like)
- Pitpnm2 (phosphatidylinositol transfer protein, membrane-associated 2)

Genes annotated directly: located in, ISS; ISO (4):
- Mapk8ip3 (mitogen-activated protein kinase 8 interacting protein 3)
- Pitpnm1 (phosphatidylinositol transfer protein, membrane-associated 1)
- Ptk2b (PTK2 protein tyrosine kinase 2 beta)
- Rnf157 (ring finger protein 157)

Genes annotated directly: located in, ISO; IEA (16):
- P2ry1 (purinergic receptor P2Y, G-protein coupled 1)
- Pgrmc1 (progesterone receptor membrane component 1)
- Rpe65 (retinal pigment epithelium 65)
- Epha4 (Eph receptor A4)
- Bptf (bromodomain PHD finger transcription factor)
- Adora1 (adenosine A1 receptor)
- Slc2a13 (solute carrier family 2 (facilitated glucose transporter), member 13)
- Disc1 (disrupted in schizophrenia 1)
- Cacng4 (calcium channel, voltage-dependent, gamma subunit 4)
- Tacr1 (tachykinin receptor 1)
- Rab38 (RAB38, member RAS oncogene family)
- Pitpnm3 (PITPNM family member 3)
- Epo (erythropoietin)
- Rlbp1 (retinaldehyde binding protein 1)
- Lzts1 (leucine zipper, putative tumor suppressor 1)
- Fadd (Fas associated via death domain)

Identifier: GO:0044297
Synonyms: cell soma
Parent terms: is a cellular anatomical structure
Child terms with annotated genes: neuronal cell body (829); cell body membrane (41)
